# ubenimex

Organism: Homo sapiens
Source: DrugCentral

Targets (6):
- LTA4H (leukotriene A4 hydrolase): pIC50 6.3; enzyme
- MMP2 (matrix metallopeptidase 2): pIC50 5.47; enzyme
- NPEPPS (aminopeptidase puromycin sensitive): pIC50 5.46; enzyme
- LAP3 (leucine aminopeptidase 3): pKi 9.22; enzyme
- ERAP1 (endoplasmic reticulum aminopeptidase 1): pIC50 4.3; enzyme
- ANPEP (alanyl aminopeptidase, membrane): pIC50 5.62; enzyme
